metabolic acidosis
Drosophila melanogaster, Alliance of Genome Resources disease annotations

An acquired metabolic disease that characterized by excessive production of acid.

Identifier: DOID:0050758
Synonyms: metabolic acidoses
Parent terms: is a acquired metabolic disease; is a Acidoses
Child terms with annotated genes: diabetic ketoacidosis (7); lactic acidosis (14)
Evidence codes: IEA electronic annotation

Associated genes (6):
- Rh50 (Rh50): marker via orthology, IEA based on Rhcg (Rno)
- Ae2 (Anion exchanger 2): marker via orthology, IEA based on Slc4a1 (Rno)
- zip (zipper): marker via orthology, IEA based on Myh9 (Rno)
- Irk1 (Inwardly rectifying potassium channel 1): implicated via orthology, IEA based on Kcnj16 (Rno)
- Irk3 (Inwardly rectifying potassium channel 3): implicated via orthology, IEA based on Kcnj16 (Rno)
- Irk2 (Inwardly rectifying potassium channel 2): implicated via orthology, IEA based on Kcnj16 (Rno)

Further genes annotated to more specific terms (21):
mt:ND6, Spn31A, Mpc1, Drip, Ant2, Eglp2, CG32281, Glyp, CG34150, IscU, Eglp1, muc, sesB, Bcs1, Scsalpha2, Scsalpha1, ey, Eglp4, mEFTs, Spn47C, mRpS16
